Organism: Aspergillus nidulans FGSC A4
Source: Gene Ontology annotations
Aspect: biological process
Evidence codes: IBA biological aspect of ancestor; IEA electronic annotation; IGI genetic interaction; IMP mutant phenotype

Genes annotated directly (3):
- ANIA_08647: involved in, IBA | acts upstream of or within, IGI with AspGD:ASPL0000056693, AspGD:ASPL0000060467 PMID:18024100; IMP PMID:18024100
- crnA (nitrate transporter crnA): involved in, IEA | acts upstream of or within, IMP PMID:18024100
- ANIA_00399 (protein nrtB): involved in, IEA | acts upstream of or within, IMP PMID:18024100

GO term: nitrite transport
The directed movement of nitrite into, out of or within a cell, or between cells, by means of some agent such as a transporter or pore.
Identifier: GO:0015707
Parent terms: is a inorganic anion transport; is a nitrogen compound transport
